# translation release factor activity, codon nonspecific

Organism: Danio rerio
Source: Gene Ontology annotations
Aspect: molecular function
Evidence codes: IBA biological aspect of ancestor

A translation release factor that is not specific to particular codons; binds to guanine nucleotides.

Genes annotated directly (1):
- mrpl58 (mitochondrial ribosomal protein L58): enables, IBA

Identifier: GO:0016150
Parent terms: is a translation release factor activity
